GO term: diphosphomevalonate decarboxylase activity
Species: Dictyostelium discoideum
Database: Gene Ontology annotations
Description: Catalysis of the reaction: (R)-5-diphosphomevalonate + ATP = ADP + CO2 + H+ + isopentenyl diphosphate + phosphate.
Identifier: GO:0004163
Parent terms: is a carboxy-lyase activity
Aspect: molecular function
Evidence codes: IBA biological aspect of ancestor; IEA electronic annotation; ISS sequence or structural similarity

Genes annotated directly (1):
- mvd (diphosphomevalonate decarboxylase): enables, IEA; ISS; IBA
